Organism: Mus musculus
Source: Alliance of Genome Resources curated wild-type expression
Aspect: anatomical structure
Further genes annotated only to more specific terms: 476

Genes expressed here (1):
- Hspg2 (perlecan (heparan sulfate proteoglycan 2)): (TS25, immunohistochemistry) PMID:9337134

Structure: articular system
Identifier: EMAPA:35150
Parent terms: part of skeletal system
Child terms with annotated genes: articular cartilage (80); skeletal joint (417); skeletal joint primordium (74)
